regulation of phagocytosis
Sus scrofa, Gene Ontology annotations

Any process that modulates the frequency, rate or extent of phagocytosis, the process in which phagocytes engulf external particulate material.

Identifier: GO:0050764
Parent terms: is a regulation of endocytosis
Regulates: regulates phagocytosis
Child terms with annotated genes: negative regulation of phagocytosis (7); positive regulation of phagocytosis (38); regulation of phagocytosis, engulfment (5); regulation of apoptotic cell clearance (4)
Aspect: biological process
Evidence codes: IEA electronic annotation; ISS sequence or structural similarity

Genes annotated directly (1):
- SYK (spleen associated tyrosine kinase): involved in, IEA; ISS

Genes annotated directly: involved in, IEA (6):
FGR LETMD1 ITGAV PTPRC HCK SPHK1

Further genes annotated to more specific terms (46):
A0A8W4FCP5, ADIPOQ, AHSG, ALOX15, APOA1, AZU1, C2, C3, CALR, CAMK1D, CD47, CLEC7A, COLEC10, COLEC11, CYBA, DYSF, F2RL1, FCN2, GAS6, IL15, IL2RB, IL2RG, ITGB2, LMAN2, LOC100736623,
LOC100739707, LOC102161654, LOC110260307, LYAR, MBL1, MBL2, MERTK, MYO18A, PIP4P2, PLSCR1, PRTN3, RAB27A, RACK1, SFTPD, SIGLEC1, SOD1, STAP1, TGM2, TREM2, TUB, TULP1
